acute biphenotypic leukemia
Saccharomyces cerevisiae S288C, Alliance of Genome Resources disease annotations

An acute leukemia that is characterized by the occurrence of more than one type of leukemia at the same time resulting from either the occurrence of blasts which coexpress myeloid and T or B lineage antigens or concurrent B and T lineage antigens.

Identifier: DOID:9953
Synonyms: acute B and T cell leukemia; acute biphenotypic leukemias; acute lymphocytic leukemia, B and T cell; B and T cell acute lymphoblastic leukemia; B- and T-cell mixed leukemia; Hybrid Acute Leukemia
Parent terms: is a T-cell non-Hodgkin lymphoma; is a acute leukemia
Evidence codes: IEA electronic annotation

Associated genes (1):
- DOT1 (histone methyltransferase DOT1): implicated via orthology, IEA based on DOT1L (Hsa)
